# ZBTB11 (zinc finger and BTB domain containing 11)

Organism: Homo sapiens
Source: ChEA3 tissue library, prostate
Content: genes co-expressed with the factor in samples of this tissue

Co-expressed genes (300):
CEP97, KLHL8, ZNF654, CHM, APPL1, AHCTF1, REST, BLTP3B, SCYL2, ARL13B, NEK4, RPGRIP1L, PHF6, FYTTD1, PBRM1, ZNF41, PANK3, AASDH, C5orf24, LIN54, TOPORS, SELENOI, RBBP5, GSK3B, ZBTB41,
ACTR8, BCLAF1, USP37, LMBRD2, CCSAP, RPAP3, LCORL, RALGPS2, RNGTT, KIAA1143, MIER3, DENND6A, ZNF92, POLR3B, ARL6, SPAST, ZHX1, LMBR1, RBAK, GMCL1, ZNF28, SBNO1, ZNF658, NFXL1, CAMSAP2,
BBS7, KIF3A, FAM169A, ATP6V1A, MMAA, THAP5, ZNF681, MCM8, WDR44, TOMM70, CSNK1G3, FAM111B, KRR1, ZNF148, SMARCAD1, SENP2, NEK7, EXOC8, TPR, LNPK, SFMBT1, TRIM24, NSUN3, RMP64, DYNC1LI1,
GSTCD, GZF1, ZNF492, GXYLT1, GTF3C3, CDC40, NAA50, CEP135, NAA25, TSNAX, GTPBP10, GPATCH2, USP9X, VEZT, RBM27, PLEKHF2, RLIM, PTPN11, ARFGEF1, RAB3GAP2, ZNF595, NUCKS1, RBM12, HNF4G, PEX1,
TMEM65, SLC30A6, RAB33B, RMND5A, ZNF799, CEBPZ, TPP2, DCUN1D1, FIP1L1, ETFDH, METTL14, KIF2A, LARP1B, CHMP2B, STAU2, WDR36, GAS2L3, VCPIP1, VPS41, HAUS3, AGGF1, CADM2, ZGRF1, AP1AR, ANKIB1,
APOOL, LEMD3, WASHC4, PHTF2, GPATCH11, KPNA4, MOB1B, USP13, ZNF800, ZC2HC1A, MIS18BP1, ETAA1, ELAPOR2, SCLT1, DNAJC21, SPTY2D1, TOP2B, ALG10B, IBTK, UBR1, ANKEF1, SLC30A9, ORC2, ZNF184, TMA16,
VHL, ZDBF2, TRAPPC11, DDX52, GEN1, XPR1, UHMK1, ARSK, GIGYF2, ZNF81, ACBD5, PREPL, KIF15, ZNF107, RBM41, PPIL4, UTP23, BRCC3, FMR1, FAM199X, HEATR1, GTPBP8, ZKSCAN5, DNAJC13, NAA15,
RO60, YOD1, ZNF12, FRS2, NDUFS1, FNIP1, RAB21, EEA1, BLZF1, BDP1, TTC33, MRPS30, SYNJ1, SRFBP1, TGS1, C21orf91, SLC25A46, CGGBP1, NBN, TMEM170B, WDR43, ZNF280C, BAG4, INTS2, LARP4,
C2CD5, ZNF644, NUP133, DLG1, MATR3, PGGT1B, FXR1, MATCAP2, AQR, PEG10, KIAA0586, GOPC, SNX4, NUP107, CEP295, LACTB, UTP14A, ALDH3A2, CNST, SP4, YME1L1, UBE3A, VPS37A, TYW1B, CIP2A,
ZDHHC2, DIP2B, PUS7, UTP15, RINT1, GNPDA2, CEP63, CHML, VPS4B, KLHL11, ZDHHC23, UTP25, RRM2B, ZNF468, MPHOSPH10, OSBPL8, ZNF678, XPO1, TMF1, MDGA2, MED13, KIDINS220, ACADM, SLC41A2, PRKAA1,
PCDHA13, HOOK1, SDAD1, ZFP62, GCFC2, OSBPL11, UTP20, POLK, GBE1, NUDT21, FBXO30, ZNF100, CRNKL1, PIK3C2A, PPAT, NUFIP2, CTDSPL2, SOCS6, ATG12, CWC22, SSX2B, SEC24B, NFYA, CASK, HSDL2,
PAPOLG, GPR37, SUCO, KIF5B, LIN7C, SSX3, TBC1D23, FBXW11, SOCS4, FAM20B, TIPRL, PDCD6IP, NGLY1, TAPT1, SLC35A5, WDR17, U2SURP, TRMT10C, BRIP1, RIF1, CD2AP, RP11-449H3.3, SLC25A40, NEK11, ABHD18
